GOBP_ANGIOGENESIS_INVOLVED_IN_WOUND_HEALING
Homo sapiens, MSigDB 2026.2.Hs, GO biological process

angiogenesis involved in wound healing

Exact source: GO:0060055

Members (27):
- ADIPOR2 (adiponectin receptor 2)
- ALOX5 (arachidonate 5-lipoxygenase)
- CD34 (CD34 molecule)
- DAG1 (dystroglycan 1)
- FOXC2 (forkhead box C2)
- GATA2 (GATA binding protein 2)
- HPSE (heparanase)
- HTN1 (histatin 1)
- ITGB3 (integrin subunit beta 3)
- KDR (kinase insert domain receptor)
- MCAM (melanoma cell adhesion molecule)
- MIR1298 (microRNA 1298)
- MIR200B (microRNA 200b)
- MIR34A (microRNA 34a)
- MIR451A (microRNA 451a)
- NDNF (neuron derived neurotrophic factor)
- NPR2 (natriuretic peptide receptor 2)
- PRCP (prolylcarboxypeptidase)
- SERPINE1 (serpin family E member 1)
- SLC12A2 (solute carrier family 12 member 2)
- SMOC2 (SPARC related modular calcium binding 2)
- SRF (serum response factor)
- TNF (tumor necrosis factor)
- TNFAIP3 (TNF alpha induced protein 3)
- VEGFA (vascular endothelial growth factor A)
- VEGFB (vascular endothelial growth factor B)
- XBP1 (X-box binding protein 1)
